# dolichyl-diphosphooligosaccharide-protein glycotransferase activity

Organism: Candidozyma auris
Source: Gene Ontology annotations
Aspect: molecular function
Evidence codes: IEA electronic annotation

Catalysis of the reaction: dolichyl diphosphooligosaccharide + protein L-asparagine = dolichyl diphosphate + a glycoprotein with the oligosaccharide chain attached by glycosylamine linkage to protein L-asparagine.

Genes annotated directly (4):
- B9J08_000148: contributes to, IEA
- CJI97_001955: enables, IEA
- CJI97_003519: enables, IEA
- CJI97_005388: enables, IEA

Identifier: GO:0004579
Synonyms: asparagine N-glycosyltransferase activity; dolichyl-diphosphooligosaccharide-protein glycosyltransferase activity; dolichyl-diphosphooligosaccharide:protein-L-asparagine oligopolysaccharidotransferase activity; dolichyldiphosphooligosaccharide-protein glycosyltransferase activity; dolichyldiphosphooligosaccharide-protein oligosaccharyltransferase activity; dolichyldiphosphoryloligosaccharide-protein oligosaccharyltransferase activity
Parent terms: is a oligosaccharyl transferase activity
